Organism: Xenopus tropicalis
Source: Gene Ontology annotations
Aspect: molecular function
Evidence codes: IBA biological aspect of ancestor; IEA electronic annotation

Genes annotated directly (3):
- LOC101730739: enables, IBA
- soat2: enables, IBA
- soat1: enables, IEA; IBA

GO term: cholesterol O-acyltransferase activity
Catalysis of the reaction: acyl-CoA + cholesterol = a cholesterol ester + CoA.
Identifier: GO:0034736
Synonyms: acylcoenzyme A:cholesterol O-acyltransferase activity
Parent terms: is a sterol O-acyltransferase activity
